G protein-coupled receptor signaling pathway, coupled to cyclic nucleotide second messenger (GO:0007187)
Mus musculus, miEAA, GO Annotations indirect mature

microRNAs (21):
- mmu-miR-1187
- mmu-miR-1198-5p
- mmu-miR-149-5p
- mmu-miR-1912-3p
- mmu-miR-1943-5p
- mmu-miR-19b-3p
- mmu-miR-24-3p
- mmu-miR-297a-5p
- mmu-miR-297b-5p
- mmu-miR-297c-5p
- mmu-miR-301b-3p
- mmu-miR-425-5p
- mmu-miR-466a-5p
- mmu-miR-466e-5p
- mmu-miR-466p-5p
- mmu-miR-5098
- mmu-miR-511-3p
- mmu-miR-665-3p
- mmu-miR-690
- mmu-miR-758-3p
- mmu-miR-9-5p
